Organism: Drosophila melanogaster
Source: FlyBase phenotype annotations (phenotypic class, or the anatomical structure affected)
Aspect: phenotypic class

Genes whose perturbation gives this phenotype (123):
- psi2 (phase angle 2): psi2<2> (male)
- N (Notch): N<l1N-ts1> PMID:14752200
- qtc (quick-to-court): qtc<Ex1> (male) PMID:10747058; qtc<1> (male) PMID:10747058; qtc<d00941> PMID:22292044
- nonA (no on or off transient A): nonA<9> (male, recessive) PMID:3129335; nonA<K337A.F339A> PMID:8778301; nonA<9> (male) PMID:8923298; 6 more
- dsf (dissatisfaction): dsf<1> (male) PMID:9023356; dsf<1> (female) PMID:9023356
- ap (apterous): ap<4> (male, recessive) PMID:1503549; ap<56f> (male, recessive) PMID:1503549; ap<blt> (female, recessive) PMID:1776946; 2 more
- tipE (temperature-induced paralytic E): tipE<1> (male, recessive) PMID:9504928
- rsd (raised): rsd<1> (male) PMID:7575359
- fipi (factor of interpulse interval): fipi<362> PMID:29191114; fipi<3404z> PMID:29191114
- 146y: 146y<146y> (female) PMID:11777172
- Nrg (Neuroglian): Nrg<ibx> (female, recessive) PMID:10876654; Nrg<ibx> (female, recessive) PMID:16268990; Nrg<892> (female, recessive) PMID:16268990; 3 more
- Blos1 (Biogenesis of lysosome-related organelles complex 1, subunit 1): Blos1<ex2> (male) PMID:20015953
- orb2 (orb2): orb2<Δ80Q> PMID:22284910; orb2<Δ> (dominant) PMID:22284910; orb2<ΔQΔAGFP> (adult stage) PMID:23083740; 4 more
- crl (courtless): crl<P4> (male, recessive) PMID:10880487; crl<P4> (recessive)
- acd(2)5G23 (auditory courtship defective 5G23): acd(2)5G23<5G23> PMID:9405700
- g (garnet): g<1> (male) PMID:11962627; g<2> (male) PMID:11962627; g<50e> (male) PMID:11962627; 2 more
- NPFR (Neuropeptide F receptor): NPFR<lexA> PMID:31403399
- mlt (mulet): mlt<G18151> (male limited) PMID:23121292
- Ugt36E1 (UDP-glycosyltransferase family 36 member E1): Ugt36E1<KG04070> (virgin male) PMID:32106439
- Gr32a (Gustatory receptor 32a): Gr32a<KO> (male, semidominant); Gr32a<unspecified> (male); Gr32a<unspecified> (male) PMID:23810192; 3 more
- CrebB (Cyclic-AMP response element binding protein B): CrebB<b.hs> (female, heat sensitive) PMID:12467339
- mbl (muscleblind): mbl<chst> (female, recessive) PMID:19169922
- Ir84a (Ionotropic receptor 84a): Ir84a<GAL4> (male limited, recessive) PMID:21964331
- 188y: 188y<188y> (female) PMID:11777172
- Gr33a (Gustatory receptor 33a): Gr33a<unspecified> (male); Gr33a<1> PMID:25586066; Gr33a<GAL4> (recessive) PMID:25586066
- c625: c625<c625> (female) PMID:11777172
- Oamb (Octopamine receptor in mushroom bodies): Oamb<unspecified> (male) PMID:23055498
- ple (pale): ple<ts1> (heat sensitive) PMID:19238209
- robo1 (roundabout 1): robo1<Δ2> (dominant, male) PMID:27265393; robo1<Δ1> (dominant, male) PMID:27265393
- Rac2 (Rac2): Rac2<Δ> (male limited) PMID:24488496; Rac2<DG19808> (male limited) PMID:24488496
- don-giovanni (don giovanni): don-giovanni<1> (male)
- EcR (Ecdysone receptor): EcR<C300Y> (conditional, dominant) PMID:19342482; EcR<NP2237> (conditional, dominant) PMID:19342482; EcR<NP5219> (conditional, dominant) PMID:19342482; 3 more
- Camta (Calmodulin-binding transcription activator): Camta<cro> (male) PMID:7772376; Camta<cro> (female) PMID:7772376
- Sxl (Sex lethal): Sxl<f7,M1> PMID:7760212; Sxl<M1,f3> PMID:7760212
- kis (kismet): kis<LM27> PMID:38902926
- 70: 70<70> (female) PMID:11777172
- mld (molting defective): mld<DTS3-1> (conditional, dominant) PMID:19342482
- Adar (Adenosine deaminase acting on RNA): Adar<G> PMID:22531175; Adar<6C1> (male) PMID:10966106; Adar<2B3> (male) PMID:10966106; 12 more
- fru (fruitless): fru<GAL4.P1.D> (male limited) PMID:23144871; fru<GAL4.P1.D> (male) PMID:15935765; fru<w27> (male) PMID:8978612; 31 more
- dare (defective in the avoidance of repellents): dare<1> (male)
- Ir52a (Ionotropic receptor 52a): Ir52a<2> (male) PMID:31112532; Ir52a<3> (male) PMID:31112532; Ir52a<5> (male) PMID:31112532
- mGluR (metabotropic Glutamate Receptor): mGluR<2b> PMID:23720628; mGluR<112b> (dominant) PMID:23720628
- gb (genderblind): gb<KG07905> (male) PMID:18066061
- ix (intersex): ix<5> PMID:12448853
- acd(2)5M8: acd(2)5M8<5M8> PMID:9405700
- btv (beethoven): btv<1> (recessive) PMID:10934246; btv<1> (male) PMID:9405700
- Desat1 (Desaturase 1): Desat1<1573-1> PMID:22292044; Desat1<1573-H6> (male) PMID:20516499; Desat1<EpB1> (male) PMID:20516499; 3 more
- Fmr1 (Fragile X messenger ribonucleoprotein 1): Fmr1<3> (male) PMID:12086644; Fmr1<3> (male) PMID:20463240; Fmr1<unspecified> PMID:17194772
- c601: c601<c601> (female) PMID:11777172
- Poxn (Pox neuro): Poxn<ΔM22-B5> (male) PMID:12421707
- slgB (sluggish B): slgB<1> (male)
- nemy (no extended memory): nemy<P153> (male) PMID:12149133
- iav (inactive): iav<K1> (female)
- Or67d (Odorant receptor 67d): Or67d<GAL4-1> (male) PMID:22902500; Or67d<GAL4-1>; Or67d<GAL4-2>; 2 more
- sesB (stress-sensitive B): sesB<1> (male limited) PMID:24812436
- TyrR (Tyramine receptor): TyrR<Gal4> PMID:27498566
- pain (painless): pain<GAL4> PMID:22073144; pain<EP2451> PMID:22073144
- NLaz (Neural Lazarillo): NLaz<NW5> (male) PMID:24361577; NLaz<NW5> PMID:22846641
- CheB42a (Chemosensory protein B 42a): CheB42a<Δ5-22> PMID:16129837; CheB42a<Δ5-2> PMID:16129837
- hypoC (hypoactive C): hypoC<1> (female)
- mil (milkah): mil<1> PMID:24736732
- slo (slowpoke): slo<1> (male) PMID:9504928
- Dysb (Dysbindin): Dysb<e01028> (adult stage, recessive) PMID:22049342
- orb2::Mmus\Cpeb2: orb2::Mmus\Cpeb2<RBD.GFP> (adult stage) PMID:23083740
- ninaE (neither inactivation nor afterpotential E): ninaE<7> PMID:30033367
- tra (transformer): tra<1> PMID:18786359; tra<5> (male, recessive) PMID:8062459; tra<F.Hsp83> (male) PMID:10430590; 1 more
- Mpe (Monoplane): Mpe<1>
- ari-1 (ariadne 1): ari-1<unspecified> (male, recessive) PMID:10880484
- fne (found in neurons): fne<KOZ2> PMID:22741816; fne<KOZ40> PMID:22741816; fne<KOZ43> PMID:22741816; 5 more
- CASK (CASK): CASK<X-307> PMID:14687552; CASK<β-null> (male) PMID:21059886
- homer (homer): homer<R102> (male, recessive) PMID:11784787
- nAChRalpha1 (nicotinic Acetylcholine Receptor alpha1): nAChRα1<KO> (male limited) PMID:28049707
- Dop1R1 (Dopamine 1-like receptor 1): Dop1R1<attP> (male) PMID:22902500
- acd(2)5L3: acd(2)5L3<5L3> (male) PMID:9405700
- dsx (doublesex): dsx<Δ> PMID:25017068; dsx<23> (male, recessive) PMID:8722785; dsx<F.Hsp83> (male) PMID:10430590; 4 more
- ninaB (neither inactivation nor afterpotential B): ninaB<3> (male) PMID:19214231
- tra2 (transformer 2): tra2<933> (female, recessive)
- lov (jim lovell): lov<91Y> (female) PMID:11777172; lov<47> (male limited) PMID:23620738; lov<38> (male limited) PMID:23620738; 1 more
- SP (Sex Peptide): SP<g.Yp1.hs> (female) PMID:1931051
- 106y: 106y<106y> (female) PMID:11777172
- acd(2)5N30: acd(2)5N30<5N30> PMID:9405700
- ppk25 (pickpocket 25): ppk25<unspecified> (male) PMID:22915128; ppk25<Δ5-22> PMID:16129837
- ss (spineless): ss<a40a> PMID:24736732
- Csp (Cysteine string protein): Csp<X1> (male) PMID:9504928
- Syn (Synapsin): Syn<97> (male) PMID:15255973
- para (paralytic): para<ts1> (male, recessive) PMID:9504928
- cac (cacophony): cac<EC252> (recessive) PMID:3106148; cac<TS2> PMID:12242229; cac<1> (male, recessive) PMID:2508613; 8 more
- Tbh (Tyramine beta hydroxylase): Tbh<nM18> (male) PMID:23055498; Tbh<nM18> (male) PMID:24852170
- NPF (neuropeptide F): NPF<1> PMID:31403399; NPF<lexA> PMID:31403399
- dnc (dunce): Pde4<dnc-1> PMID:15694302
- nAChRbeta1 (nicotinic Acetylcholine Receptor beta1): nAChRβ1<Δex5> (male) PMID:34849910
- wake (wide awake): wake<NP3168> PMID:35523813; wake<GS17103> PMID:35523813; wake<32099> (recessive) PMID:35523813
- Tk (Tachykinin): Tk<Δ1> (chemical conditional) PMID:26083710
- fez (freeze): fez<1> (male); fez<1> (male, recessive)
- fsf (fruitless stimulation factor): fsf<fru> (male) PMID:2542123
- y (yellow): y<1> (male) PMID:12605459
- DopEcR (Dopamine/Ecdysteroid receptor): DopEcR<c02142> (chemical conditional) PMID:28824387
- park (parkin): park<unspecified> (male) PMID:15073152
- ppk23 (pickpocket 23): ppk23<Δ8.284> PMID:25586066; ppk23<Δ8.284> PMID:22632976; ppk23<unspecified> (male); 1 more
- ort (ora transientless): ort<1> PMID:30033367
- 233y-a: 233y-a<233y-a> (female) PMID:11777172
- egh (egghead): egh<EY03917> (male) PMID:20980240; egh<EP804> (male) PMID:20980240
- prt (portabella): prt<1> (male) PMID:22017990
- Gr39a (Gustatory receptor 39a): Gr39a<k05106> (male, recessive) PMID:21416142; Gr39a<k05106> PMID:25586066
- Gr68a (Gustatory receptor 68a): Gr68a<Δ1> (chemical conditional) PMID:26083710
- per (period): per<s>; per<01>; per<L1>; 3 more
- ppk29 (pickpocket 29): ppk29<Δ> PMID:22632976; ppk29<f06838> (male, recessive) PMID:22915128; ppk29<f04205> (male, recessive) PMID:22915128
- lncRNA:flam (flamenco): piRNA:flam<MS> (male) PMID:12838614
- amn (amnesiac): amn<28A> PMID:15694302
- lush (lush): lush<t.D118A> PMID:20164344
- pros (prospero): pros<V67> (dominant, male) PMID:11486507; pros<V61> (dominant, male) PMID:11486507; pros<V3> (dominant, male) PMID:11486507; 19 more
- Nlg2 (Neuroligin 2): Nlg2<KO17> (male) PMID:23792025
- nan (nanchung): nan<unspecified> (recessive) PMID:19279637
- Or47b (Odorant receptor 47b): Or47b<3> PMID:25964351
- shakA (shaking A): shakA<1> (heat sensitive)
- Sh (Shaker): Sh<MB00560> PMID:22292044; Sh<MB02366> PMID:22292044
- otu (ovarian tumor): otu<12> (female) PMID:28306042; otu<16> (female) PMID:28306042; otu<10> (female) PMID:28306042; 13 more
- dlg1 (discs large 1): dlg1<S97-5> (recessive) PMID:18171947
- tilB (touch insensitive larva B): tilB<1> (recessive) PMID:10934246; tilB<2> (recessive) PMID:10934246
- w (white): w<Tab2-201Y> (male limited, recessive) PMID:11342383; w<1118> (male) PMID:24205022; w<+mC> (male) PMID:11962627; 4 more
- tko (technical knockout): tko<25t> (male) PMID:22851652; tko<25t> (male) PMID:11560901; tko<25t> (male limited) PMID:20066047
- LIMK1 (LIM domain kinase 1): LIMK1<agn-ts3> PMID:25093112
- lncRNA:sphinx (long non-coding RNA:sphinx): lncRNA:sphinx<720RW> (male limited) PMID:18508971

Further genes annotated to more specific terms (11):
aay, Alh, aos, ato, CG12316, CG33158, corto, Hr39, mle, Moe, Tab2

Phenotype: abnormal courtship behavior
Phenotype that is any abnormality in courtship behavior (GO:0007619). 'courtship behavior' is defined as: 'The behavior of an organism for the purpose of attracting sexual partners.'
Identifier: FBcv:0000399
Synonyms: courtship behavior defective
Parent terms: is a abnormal mating behavior
Child terms with annotated genes: abnormal song (21)
